Organism: Gallus gallus
Source: miEAA, miRBase Seed family mature

microRNAs (1):
gga-miR-1467-3p

microRNA set: CACACCA
